GO term: lumenal side of endoplasmic reticulum membrane
Species: Xenopus tropicalis
Database: Gene Ontology annotations
Description: The leaflet of the endoplasmic reticulum membrane that faces the lumen, including any protein embedded in, attached to, or peripherally associated with it.
Identifier: GO:0098553
Parent terms: is a lumenal side of membrane; part of endoplasmic reticulum membrane
Aspect: cellular component
Evidence codes: IBA biological aspect of ancestor

Genes annotated directly: is active in, IBA (4):
sppl2b, sppl2a, hm13, sppl3
